Organism: Homo sapiens
Source: miEAA, NPInter mature

microRNAs (20):
hsa-miR-1224-3p, hsa-miR-1260a, hsa-miR-1260b, hsa-miR-1470, hsa-miR-199a-3p, hsa-miR-199b-3p, hsa-miR-2116-3p, hsa-miR-3176, hsa-miR-4253, hsa-miR-4256, hsa-miR-4277, hsa-miR-4302, hsa-miR-4304, hsa-miR-532-3p, hsa-miR-574-3p, hsa-miR-575, hsa-miR-593-3p, hsa-miR-642a-5p, hsa-miR-675-3p, hsa-miR-711

microRNA set: CALCOCO1
